Organism: Mus musculus
Source: Mouse Genome Informatics, Mammalian Phenotype annotations of single-gene genotypes

Genes whose perturbation gives this phenotype (16):
- Gal (galanin and GMAP prepropeptide): Gal<tm1Wyn>/Gal<tm1Wyn> PMID:9770544
- Stat5a (signal transducer and activator of transcription 5A): Stat5a<tm1Mam>/Stat5a<tm1Mam> PMID:9009201
- Slc6a3 (solute carrier family 6 (neurotransmitter transporter, dopamine), member 3): Slc6a3<tm1Mca>/Slc6a3<tm1Mca> PMID:9247269
- Csn3 (casein kappa): Csn3<tm1Kuma>/Csn3<tm1Kuma> PMID:16698927
- Dgat1 (diacylglycerol O-acyltransferase 1): Dgat1<tm1Far>/Dgat1<tm1Far> PMID:10802663; Dgat1<tm1Far>/Dgat1<tm1Far> PMID:15163627
- Bsx (brain specific homeobox): Bsx<tm1Aoh>/Bsx<tm1Aoh> PMID:17485440; Bsx<tm2Aoh>/Bsx<tm2Aoh> PMID:17485440
- Tnfsf11 (tumor necrosis factor (ligand) superfamily, member 11): Tnfsf11<tm1Pngr>/Tnfsf11<tm1Pngr> PMID:11051546
- Agap2 (ArfGAP with GTPase domain, ankyrin repeat and PH domain 2): Agap2<tm1.1Kye>/Agap2<tm1.1Kye> PMID:20075866
- Oas2 (2'-5' oligoadenylate synthetase 2): Oas2<M1Apb>/Oas2<M1Apb> PMID:29117179
- B4galt1 (UDP-Gal:betaGlcNAc beta 1,4- galactosyltransferase, polypeptide 1): B4galt1<tm1Shur>/B4galt1<tm1Shur> PMID:9013935
- Tnfrsf11a (tumor necrosis factor receptor superfamily, member 11a, NFKB activator): Tnfrsf11a<tm1Wjb>/Tnfrsf11a<tm1Wjb> PMID:11051546
- Vgf (VGF nerve growth factor inducible): Vgf<tm1Srjs>/Vgf<tm1Srjs> PMID:10433265
- Ccnd1 (cyclin D1): Ccnd1<tm1Dsn>/Ccnd1<tm1Dsn> PMID:7557388; Ccnd1<tm1Wbg>/Ccnd1<tm1Wbg> PMID:15657434
- Oxtr (oxytocin receptor): Oxtr<tm1.1Knis>/Oxtr<tm1.1Knis> PMID:16249339
- Elf5 (E74-like factor 5): Elf5<tm1Mapr>/Elf5<+> PMID:15650748
- Plg (plasminogen): Plg<tm1Jld>/Plg<tm1Jld> PMID:11003846

Phenotype: lactation failure
mammary glands do not secrete milk after parturition
Identifier: MP:0010249
Synonyms: agalactia; agalactorrhea; agalactosis
Parent terms: is a abnormal lactation
